# chr4 6787003 6791470

Organism: Arabidopsis thaliana
Source: miEAA, miRBase Cluster precursor

microRNAs (2):
ath-MIR5020a, ath-MIR5020b
